# variable age at onset electroclinical syndrome

Organism: Homo sapiens
Source: DISEASES (Jensen lab), knowledge channel; confidence from 1 to 5

An electroclinial syndrome that is characterized by development of seizures later in life with a variable age of onset and duration.

Genes annotated directly: confidence 5, MedlinePlus (5):
- CSTB (cystatin B)
- EPM2A (EPM2A glucan phosphatase, laforin)
- NHLRC1 (NHL repeat containing E3 ubiquitin protein ligase 1)
- PRICKLE1 (prickle planar cell polarity protein 1)
- SCARB2 (scavenger receptor class B member 2)

Further genes annotated to more specific terms (12):
MT-TP, POLG, MT-TK, MT-TS2, ATN1, TWNK, MT-TT, MT-TS1, ASAH1, MT-TF, MT-TL1, MT-TH

Identifier: DOID:0050706
Parent terms: is a electroclinical syndrome
Child terms with annotated genes: progressive myoclonus epilepsy (17)
